Organism: Homo sapiens
Source: Enrichr library DisGeNET
Set type: genes associated with a disease
Resource: https://www.disgenet.org

Genes (57):
- ABCB1 (ATP binding cassette subfamily B member 1)
- AKT1 (AKT serine/threonine kinase 1)
- ALG13 (ALG13 UDP-N-acetylglucosaminyltransferase subunit)
- ATXN1 (ataxin 1)
- ATXN10 (ataxin 10)
- ATXN7 (ataxin 7)
- BAZ1B (bromodomain adjacent to zinc finger domain 1B)
- BDNF (brain derived neurotrophic factor)
- BOLA3 (bolA family member 3)
- CLIP2 (CAP-Gly domain containing linker protein 2)
- CLN6 (CLN6 transmembrane ER protein)
- CLPB (ClpB family mitochondrial disaggregase)
- CP (ceruloplasmin)
- CTC1 (CST telomere replication complex component 1)
- CTSF (cathepsin F)
- CYP27A1 (cytochrome P450 family 27 subfamily A member 1)
- CYP2D6 (cytochrome P450 family 2 subfamily D member 6 (gene/pseudogene))
- DCAF17 (DDB1 and CUL4 associated factor 17)
- DRD2 (dopamine receptor D2)
- DRD3 (dopamine receptor D3)
- ELN (elastin)
- ETHE1 (ETHE1 persulfide dioxygenase)
- FBXO7 (F-box protein 7)
- GCDH (glutaryl-CoA dehydrogenase)
- GCH1 (GTP cyclohydrolase 1)
- GTF2I (general transcription factor IIi)
- GTF2IRD1 (GTF2I repeat domain containing 1)
- HPRT1 (hypoxanthine phosphoribosyltransferase 1)
- HTR2A (5-hydroxytryptamine receptor 2A)
- HTR2C (5-hydroxytryptamine receptor 2C)
- HTRA1 (HtrA serine peptidase 1)
- L2HGDH (L-2-hydroxyglutarate dehydrogenase)
- LIMK1 (LIM domain kinase 1)
- LIPT1 (lipoyltransferase 1)
- MICU1 (mitochondrial calcium uptake 1)
- MMACHC (metabolism of cobalamin associated C)
- NAGA (alpha-N-acetylgalactosaminidase)
- OPA3 (outer mitochondrial membrane lipid metabolism regulator OPA3)
- PDE8B (phosphodiesterase 8B)
- PDGFB (platelet derived growth factor subunit B)
- PDGFRB (platelet derived growth factor receptor beta)
- PLP1 (proteolipid protein 1)
- PRL (prolactin)
- PSEN1 (presenilin 1)
- RARS1 (arginyl-tRNA synthetase 1)
- RFC2 (replication factor C subunit 2)
- SERAC1 (serine active site containing 1)
- SERPINI1 (serpin family I member 1)
- SLC19A3 (solute carrier family 19 member 3)
- SLC20A2 (solute carrier family 20 member 2)
- SLC6A3 (solute carrier family 6 member 3)
- SNORD118 (small nucleolar RNA, C/D box 118)
- TBL2 (transducin beta like 2)
- TOR1A (torsin family 1 member A)
- TREX1 (three prime repair exonuclease 1)
- UQCRQ (ubiquinol-cytochrome c reductase complex III subunit VII)
- XPR1 (xenotropic and polytropic retrovirus receptor 1)

Gene list: Extrapyramidal Disorders
